# abnormal heartbeat

Organism: Mus musculus
Source: Mouse Genome Informatics, Mammalian Phenotype annotations of single-gene genotypes
Further genes annotated only to more specific terms: 475

anomaly in the appearance of regularly spaced contractions of the heart due to defects in the frequency, rate, pattern or extent of heart contraction

Genes whose perturbation gives this phenotype (14):
- Calm1 (calmodulin 1): Calm1<em1Allg>/Calm1<+> PMID:37589122
- Cela2a (chymotrypsin-like elastase family, member 2A): Cela2a<tm1Bdr>/Cela2a<tm1Bdr> PMID:28386233
- Cep78 (centrosomal protein 78): Cep78<em1(IMPC)J>/Cep78<em1(IMPC)J>
- Ctsl (cathepsin L): Ctsl<tm1Cptr>/Ctsl<tm1Cptr> PMID:11972068
- Fhod3 (formin homology 2 domain containing 3): Fhod3<tm1Hsum>/Fhod3<tm1Hsum> PMID:23213483
- Gzf1 (GDNF-inducible zinc finger protein 1): Gzf1<em1(IMPC)Tcp>/Gzf1<em1(IMPC)Tcp>
- Hcn1 (hyperpolarization activated cyclic nucleotide gated potassium channel 1): Hcn1<tm2Kndl>/Hcn1<tm2Kndl> PMID:24218458
- Lrrc56 (leucine rich repeat containing 56): Lrrc56<em1(IMPC)Tcp>/Lrrc56<em1(IMPC)Tcp>
- Mecp2 (methyl CpG binding protein 2): Mecp2<tm2Bird>/Y PMID:28159985
- Mecr (mitochondrial trans-2-enoyl-CoA reductase): Mecr<tm1.1(fabI)Akast>/Mecr<tm1.1(fabI)Akast> PMID:28369354
- Med24 (mediator complex subunit 24): Med24<tm1Rgr>/Med24<tm1Rgr> PMID:12093747
- Mical1 (microtubule associated monooxygenase, calponin and LIM domain containing 1): Mical1<tm1.2Past>/Mical1<tm1.2Past> PMID:32749237
- Rbm20 (RNA binding motif protein 20): Rbm20<em3Wguo>/Rbm20<em3Wguo> PMID:35041844; Rbm20<em3Wguo>/Rbm20<+> PMID:35041844
- Sp4 (trans-acting transcription factor 4): Sp4<tm1Krc>/Sp4<tm1Krc> PMID:11007485

Identifier: MP:0004085
Synonyms: abnormal cardiac contraction; abnormal heart beat; abnormal heart beating; abnormal heart contraction
Parent terms: is a abnormal cardiovascular system physiology
Child terms with annotated genes: abnormal heart rate (433); irregular heartbeat (75); absent heartbeat (25); abnormal circadian regulation of heart rate (6)
